# intermediate filament polymerization

Organism: Homo sapiens
Source: Gene Ontology annotations
Aspect: biological process
Evidence codes: ISS sequence or structural similarity

Assembly of intermediate filaments by the addition of component monomers to a filament. Polymerization of intermediate filament proteins results from interactions among several distinct binding sites on the constituent proteins. Nuclear lamin head-to-tail polymers arise from one such interaction. Deletion analysis localized the binding sites to the ends of the rod domain that are highly conserved among all intermediate filament proteins. Data indicate that one type of interaction in intermediate filament protein polymerization is the longitudinal binding of dimers via the conserved end segments of the coiled-coil rod domain.

Genes annotated directly (1):
- KRT5 (keratin 5): involved in, ISS

Identifier: GO:0045107
Parent terms: is a intermediate filament polymerization or depolymerization; is a protein polymerization
